# cellular hyperosmotic response

Organism: Arabidopsis thaliana
Source: Gene Ontology annotations
Aspect: biological process
Evidence codes: IDA direct assay; IMP mutant phenotype

Any process that results in a change in state or activity of a cell (in terms of movement, secretion, enzyme production, gene expression, etc.) as a result of detection of, or exposure to, a hyperosmotic environment, i.e. an environment with a higher concentration of solutes than the organism or cell.

Genes annotated directly (1):
- AT4G04340 (ERD (early-responsive to dehydration stress) family protein): acts upstream of or within, IMP PMID:25162526 | involved in, IDA PMID:25162526

Further genes annotated to more specific terms (2):
- AT4G20310 (Peptidase M50 family protein)
- UGT74E2 (Uridine diphosphate glycosyltransferase 74E2)

Identifier: GO:0071474
Synonyms: cellular HOG response; cellular hypertonic response; cellular response to hypertonicity
Parent terms: is a hyperosmotic response; is a cellular response to osmotic stress
Child terms with annotated genes: cellular hyperosmotic salinity response (2)
